Distal myopathy, Welander type ORPHA:603
Homo sapiens, Enrichr library Orphanet Augmented 2021

Set type: genes associated with a disease
Resource: http://www.orphadata.org/

Genes (102):
ACADVL, ANKRD10, ANXA5, ANXA7, ARF4, ARL6IP5, ARL8B, ATP6V1G1, BZW1, C5orf15, C6orf62, CCNL2, CD164, CD46, CDC50A, CGGBP1, CMPK1, CMTR2, COPA, COPB1, CREBZF, DCAF8, DDX3X, EIF4G2, ERLEC1,
FTL, GOLPH3, GOLT1B, HEXB, HNRNPH2, HNRNPK, HP1BP3, IST1, JKAMP, LAPTM4A, LEPROT, M6PR, MARCHF7, MYL6, NBR1, ORMDL1, PCNP, PDCD6IP, PDIA3, PPP1CB, PPP4R3B, PSAP, PTTG1IP, RAB10, RAB14,
RAB1A, RAB2A, RBM39, RER1, RPN2, SCYL2, SEC31A, SEL1L, SELENOF, SEPTIN2, SERINC1, SERINC3, SLC30A5, SLC71A1, SNX6, SQSTM1, SRSF6, STT3B, SUPT7L, SURF4, TAF7, TAX1BP1, TBC1D23, TFG, TIA1,
TM9SF2, TM9SF3, TMBIM6, TMED10, TMED2, TMED7, TMEM248, TMEM50A, TMEM59, TRAM1, TRPC4AP, UBA3, UBC, UBE2H, UBXN4, USO1, VCP, WASHC4, WDFY1, WDR11, WSB1, YME1L1, YTHDF3, ZC3H11A, ZC3H7A,
ZFAND5, ZFAND6
